Disease: Vitamin A Deficiency
Species: Mus musculus
Database: Rat Genome Database disease ontology annotations
Description: A nutritional condition produced by a deficiency of VITAMIN A in the diet, characterized by NIGHT BLINDNESS and other ocular manifestations such as dryness of the conjunctiva and later of the cornea (XEROPHTHALMIA). Vitamin A deficiency is a very common problem worldwide, particularly in developing countries as a consequence of famine or shortages of vitamin A-rich foods. In the United States it is found among the urban poor, the elderly, alcoholics, and patients with malabsorption. (From Cecil Textbook of Medicine, 19th ed, p1179)
Identifier: DOID:9008550
Synonyms: Vitamin A Deficiencies
Parent terms: is a Avitaminosis
Child terms with annotated genes: keratomalacia (1); Hypercarotenemia and Vitamin A Deficiency, Autosomal Dominant (1)
Evidence codes: IEP expression pattern; ISO sequence orthology

Genes annotated directly (11):
- Bmp4 (bone morphogenetic protein 4): ISO from CTD PMID:16120438
- Cyp26a1 (cytochrome P450, family 26, subfamily a, polypeptide 1): ISO PMID:22554462 | treatment, IEP PMID:25451926
- Cyp2c52-ps (cytochrome P450, family 2, subfamily c, polypeptide 52, pseudogene): treatment, ISO PMID:11724755
- Dgat1 (diacylglycerol O-acyltransferase 1): ISO PMID:17047345
- Hamp (hepcidin antimicrobial peptide): ISO PMID:19217259
- Ireb2 (iron responsive element binding protein 2): ISO PMID:22154532
- Lrat (lecithin-retinol acyltransferase (phosphatidylcholine-retinol-O-acyltransferase)): ISO from CTD PMID:16174770
- Parp1 (poly (ADP-ribose) polymerase family, member 1): ISO from CTD PMID:18676402
- Rbp4 (retinol binding protein 4, plasma): ISO from CTD PMID:16157297
- Tgm1 (transglutaminase 1, K polypeptide): ISO from CTD PMID:16146918
- Vcam1 (vascular cell adhesion molecule 1): ISO PMID:21512820

Further genes annotated to more specific terms (1):
Bco1
